Organism: Mus musculus
Source: miEAA, miRBase Seed family mature

microRNAs (1):
- mmu-miR-7235-3p

microRNA set: CUGACUU
